Term: gangliosidosis
Species: Homo sapiens
Database: DISEASES (Jensen lab), knowledge channel; confidence from 1 to 5
Description: A sphingolipidosis that is characterized by the accumulation of lipids known as gangliosides.
Identifier: DOID:2368
Synonyms: ganglioside storage disease; ganglioside storage diseases; ganglioside storage disorder; ganglioside storage disorders; gangliosidoses
Parent terms: is a autosomal recessive disease; is a sphingolipidosis
Child terms with annotated genes: GM2 gangliosidosis (3); GM1 gangliosidosis (1)

Genes annotated directly (1):
- PSAP (prosaposin): confidence 4, UniProtKB-KW

Genes annotated directly: confidence 5, MedlinePlus | confidence 4, UniProtKB-KW (4):
GLB1, GM2A, HEXA, HEXB
